short stature, hearing loss, retinitis pigmentosa, and distinctive facies
Danio rerio, Alliance of Genome Resources disease annotations

A syndrome that is characterized by short stature, brachydactyly, dysmorphic facial features, hearing loss, and visual impairment and that has material basis in homozygous or compound heterozygous mutation in the EXOSC2 gene on chromosome 9q34.

Identifier: DOID:0081175
Synonyms: EXOSC2-related condition; RETINITIS PIGMENTOSA-HEARING LOSS-PREMATURE AGING-SHORT STATURE-FACIAL DYSMORPHISM SYNDROME; SHRF
Parent terms: is a autosomal recessive disease; is a retinitis pigmentosa; is a syndrome; is a Facies; is a Hearing Loss; is a Dwarfism
Evidence codes: IEA electronic annotation

Associated genes (1):
- exosc2 (exosome component 2): implicated via orthology, IEA based on EXOSC2 (Hsa)
